GO term: selenocysteine incorporation
Species: Dictyostelium discoideum
Database: Gene Ontology annotations
Description: The incorporation of selenocysteine into a peptide; uses a special tRNA that recognizes the UGA codon as selenocysteine, rather than as a termination codon. Selenocysteine is synthesized from serine before its incorporation; it is not a posttranslational modification of peptidyl-cysteine.
Identifier: GO:0001514
Parent terms: is a translational readthrough
Aspect: biological process
Evidence codes: IBA biological aspect of ancestor

Genes annotated directly (2):
- sepsecs (O-phosphoseryl-tRNA selenium transferase): involved in, IBA
- DDB_G0270386 (hypothetical protein): involved in, IBA
